microRNA: hsa-miR-29c-5p
Species: Homo sapiens
Database: DIANA-TarBase v9

Targets supported by HITS-CLIP (373):
AAK1, ABCC5, ABCD3, ACAT1, ACLY, ADAM22, AFDN, AFF4, AGAP2, AGO2, AKAP9, ALCAM, ALDH18A1, ANGPT2, ANXA1, AP2A2, AP2B1, APBA1, APC, APCDD1, AQR, ARAP2, ARF4, ARF6, ARHGAP29,
ARHGEF12, ARID1B, ARL13B, ARL3, ARNT2, ARPC5, ARRDC3, ASCC3, ASH2L, ATP1A1, ATP4A, ATP6V0C, ATP6V1A, ATXN1, BBS2, BCL9, BIRC6, BLTP1, BMPR2, BPGM, BRPF3, BTAF1, BZW2, C6orf120, CACNA2D1,
CALM2, CAP1, CAPRIN1, CASTOR1, CAV1, CCNB1, CD274, CDC42BPA, CDCP1, CDIPT, CEP20, CERS5, CHEK1, CHMP5, CLSTN1, CLUH, CMC1, CNOT10, COL12A1, COPS3, COXFA4, CPEB2, CPEB3, CPNE3, CRYM,
CSDE1, CSNK1G1, DCBLD2, DDX3X, DHRS13, DHX15, DHX29, DHX32, DIAPH2, DLG2, DLGAP5, DNAJC2, DNM1, DOCK7, DPF2, DST, DSTYK, DTNA, DUSP6, DYNC1I1, ECH1, EHD4, EI24, EIF3A, EIF4B,
ENDOG, ENSG00000188223, ENSG00000248751, ENSG00000254692, ENSG00000260272, ENSG00000264187, ENSG00000282278, ENSG00000288699, ENSG00000288725, EPB41L2, EPB41L5, EPHA4, EPHA5, EPS15, ETF1, FADS1, FAM111A, FAM111B, FAM135B, FAM168B, FARSA, FBXO21, FBXW7, FIP1L1, FKBP2,
FLCN, FMR1, FOXO3, FRY, FZD3, GABPB1, GALNT1, GANAB, GAPVD1, GLRB, GNS, GOLGA3, GOLIM4, GPALPP1, GPHN, GPM6B, GPR137C, GPR37L1, GRM3, GTF3C1, GTPBP4, H2AX, HCFC1, HCN1, HEATR6,
HECTD1, HERC1, HIBADH, HPCAL4, HSPA8, IGHMBP2, IKZF5, INPPL1, IRS1, ITGA6, ITPK1, JARID2, JUP, KALRN, KANSL1, KCNQ5, KDM2A, KIF14, KIF3B, KLF6, KLHL13, KLHL15, KRAS, LAMC1, LAMP2,
LARP4B, LIPE, LMBRD1, LNX2, LOC114841035, LRPPRC, LRRC8D, MAGED1, MAK, MAK16, MAN2C1, MAP1S, MAP3K1, MARCHF6, MBP, MDK, MEA1, MED1, MED13L, MED14, MLEC, MRPL43, MRPS22, MTA2, MTHFD1,
MTM1, MYC, MYH11, MYL12A, MYL12B, MYLK, MYO18A, MYO5A, MZT1, NAA15, NAB1, NAV2, NCOA6, NCOR2, NDUFS5, NEO1, NET1, NHSL2, NLN, NR2F2, NT5C2, OPCML, ORMDL3, OSBPL3, OSBPL6,
PACSIN1, PAFAH1B1, PARK7, PBRM1, PCBP1, PCF11, PCNX4, PDCD11, PDE10A, PDZD8, PHF12, PHF3, PHGDH, PHTF2, PIAS3, PIGK, PIK3CA, PLCL1, PLK4, PLPPR4, PNMA8A, POLR1B, POMT1, PPAT, PPP1CC,
PPP1R10, PPP2CA, PRDX4, PRICKLE1, PRICKLE2, PRKAR2A, PRKCB, PRRC2C, PSENEN, PSMD13, PSMD3, PTK2, PUM2, PYGB, QKI, RAB2A, RAB3GAP1, RABGGTA, RAD51D, RAMACL, RAP1B, RAP2C, RASGRF2, RAVER2, RB1CC1,
RBM15, RBM18, RBM26, RBM5, REXO2, RIF1, RMND5A, RNF128, RPGR, RPL14, RSRC1, RUSF1, RXRB, SAFB2, SBNO1, SEC23B, SEC62, SENP2, SH3BGRL3, SH3PXD2A, SIK3, SLC23A2, SLC39A6, SLC7A1, SLIT2,
SMAD3, SMCHD1, SMS, SNX27, SORL1, SPATS2, SSB, ST8SIA4, STAM2, STK3, STT3B, STX16, STX2, SUGT1, SV2A, SYNE1, SYNM, TAOK1, TBX3, TENT2, TENT4A, TFRC, TM2D2, TM9SF1, TM9SF3,
TMED10, TMED2, TMEM131, TMEM14A, TMEM240, TMEM245, TNPO3, TNRC6C, TOP2B, TRAPPC9, TRIM2, TRIM23, TRIM33, TTN, TWSG1, UBA6, UBE2Q2, UBQLN2, UBR4, UFL1, UNC13A, USO1, USP28, USP34, USP38,
USP47, USP53, USP7, VCAN, VCP, VKORC1L1, VPS13B, VPS13D, VPS29, VPS35, WDR33, WDR7, XPO5, XPR1, YWHAB, ZBTB18, ZBTB4, ZC3H15, ZCCHC8, ZDHHC17, ZFAND5, ZFHX3, ZNF609

Targets supported by HITS-CLIP, PAR-CLIP (23):
- PPP1R12A (protein phosphatase 1 regulatory subunit 12A)
- SYF2 (SYF2 pre-mRNA splicing factor)
- CPEB4 (cytoplasmic polyadenylation element binding protein 4)
- ADNP (activity dependent neuroprotector homeobox)
- NAP1L1 (nucleosome assembly protein 1 like 1)
- GTF3C2 (general transcription factor IIIC subunit 2)
- DDB1 (damage specific DNA binding protein 1)
- PAFAH1B2 (platelet activating factor acetylhydrolase 1b catalytic subunit 2)
- FOXJ3 (forkhead box J3)
- ASH1L (ASH1 like histone lysine methyltransferase)
- ZBED6 (zinc finger BED-type containing 6)
- CHD1 (chromodomain helicase DNA binding protein 1)
- CNBP (CCHC-type zinc finger nucleic acid binding protein)
- HYCC2 (hyccin PI4KA lipid kinase complex subunit 2)
- RPL8 (ribosomal protein L8)
- ADAM17 (ADAM metallopeptidase domain 17)
- LMO4 (LIM domain only 4)
- CHCHD10 (coiled-coil-helix-coiled-coil-helix domain containing 10)
- RC3H2 (ring finger and CCCH-type domains 2)
- DDHD1 (DDHD domain containing 1)
- DYRK1A (dual specificity tyrosine phosphorylation regulated kinase 1A)
- ATP5F1A (ATP synthase F1 subunit alpha)
- CDK18 (cyclin dependent kinase 18)

Targets supported by Luciferase Reporter Assay (1):
BCL9L

Targets supported by PAR-CLIP (138):
- NOCT (nocturnin)
- TNPO2 (transportin 2)
- UBE2Z (ubiquitin conjugating enzyme E2 Z)
- ASXL2 (ASXL transcriptional regulator 2)
- TUBB2A (tubulin beta 2A class IIa)
- MAN1A2 (mannosidase alpha class 1A member 2)
- USP46 (ubiquitin specific peptidase 46)
- RASSF5 (Ras association domain family member 5)
- PRSS56 (serine protease 56)
- JMJD1C (jumonji domain containing 1C)
- MBTD1 (mbt domain containing 1)
- LMNB2 (lamin B2)
- HS6ST2 (heparan sulfate 6-O-sulfotransferase 2)
- NFKBIL1 (NFKB inhibitor like 1)
- ZNF12 (zinc finger protein 12)
- TCOF1 (treacle ribosome biogenesis factor 1)
- ZBTB41 (zinc finger and BTB domain containing 41)
- MCL1 (MCL1 apoptosis regulator, BCL2 family member)
- GFOD2 (Gfo/Idh/MocA-like oxidoreductase domain containing 2)
- SF3B4 (splicing factor 3b subunit 4)
- AP1G1 (adaptor related protein complex 1 subunit gamma 1)
- H3-3B (H3.3 histone B)
- RREB1 (ras responsive element binding protein 1)
- BMI1 (BMI1 proto-oncogene, polycomb ring finger)
- POMP (proteasome maturation protein)
- STK4 (serine/threonine kinase 4)
- CLK2 (CDC like kinase 2)
- RSBN1L (round spermatid basic protein 1 like)
- ZNF682 (zinc finger protein 682)
- RFX7 (regulatory factor X7)
- KIRREL3 (kirre like nephrin family adhesion molecule 3)
- TLE4 (TLE family member 4, transcriptional corepressor)
- RPL19 (ribosomal protein L19)
- ABCE1 (ATP binding cassette subfamily E member 1)
- EIF2S3 (eukaryotic translation initiation factor 2 subunit gamma)
- MEF2A (myocyte enhancer factor 2A)
- KLF12 (KLF transcription factor 12)
- PDHB (pyruvate dehydrogenase E1 subunit beta)
- RPS6KB2 (ribosomal protein S6 kinase B2)
- ATF7IP (activating transcription factor 7 interacting protein)
- DPP8 (dipeptidyl peptidase 8)
- FBXO31 (F-box protein 31)
- PGRMC1 (progesterone receptor membrane component 1)
- KIAA0232 (KIAA0232)
- RAB3D (RAB3D, member RAS oncogene family)
- ATP2B1 (ATPase plasma membrane Ca2+ transporting 1)
- FBN1 (fibrillin 1)
- APPL1 (adaptor protein, phosphotyrosine interacting with PH domain and leucine zipper 1)
- ZMPSTE24 (zinc metallopeptidase STE24)
- PRKDC (protein kinase, DNA-activated, catalytic subunit)
- PTPRJ (protein tyrosine phosphatase receptor type J)
- CS (citrate synthase)
- ILF3 (interleukin enhancer binding factor 3)
- R3HCC1L (R3H domain and coiled-coil containing 1 like)
- PSMD14 (proteasome 26S subunit, non-ATPase 14)
- PSMD11 (proteasome 26S subunit, non-ATPase 11)
- SMN1 (survival of motor neuron 1, telomeric)
- HNRNPF (heterogeneous nuclear ribonucleoprotein F)
- TRIO (trio Rho guanine nucleotide exchange factor)
- SNRNP200 (small nuclear ribonucleoprotein U5 subunit 200)
- RBM39 (RNA binding motif protein 39)
- LARP4 (La ribonucleoprotein 4)
- SIX4 (SIX homeobox 4)
- ELF1 (E74 like ETS transcription factor 1)
- INSIG1 (insulin induced gene 1)
- FEM1B (fem-1 homolog B)
- TCF20 (transcription factor 20)
- SRRM2 (serine/arginine repetitive matrix 2)
- ENO1 (enolase 1)
- PIGA (phosphatidylinositol glycan anchor biosynthesis class A)
- PHLDA2 (pleckstrin homology like domain family A member 2)
- TENT5C (terminal nucleotidyltransferase 5C)
- UBE2E2 (ubiquitin conjugating enzyme E2 E2)
- SPEN (spen family transcriptional repressor)
- RHEB (Ras homolog, mTORC1 binding)
- NCKIPSD (NCK interacting protein with SH3 domain)
- SLC30A7 (solute carrier family 30 member 7)
- DDHD2 (DDHD domain containing 2)
- ZNF292 (zinc finger protein 292)
- SHFL (shiftless antiviral inhibitor of ribosomal frameshifting)
- RPS11 (ribosomal protein S11)
- TLK1 (tousled like kinase 1)
- RAB3A (RAB3A, member RAS oncogene family)
- WDR1 (WD repeat domain 1)
- CXCL10 (C-X-C motif chemokine ligand 10)
- DICER1 (dicer 1, ribonuclease III)
- CCNT1 (cyclin T1)
- MID1IP1 (MID1 interacting protein 1)
- AHSA1 (activator of HSP90 ATPase activity 1)
- ZBTB34 (zinc finger and BTB domain containing 34)
- C1orf52 (chromosome 1 open reading frame 52)
- KPNA3 (karyopherin subunit alpha 3)
- CIRSR (corepressor of RBPJ and splicing regulator)
- SOCS3 (suppressor of cytokine signaling 3)
- S1PR1 (sphingosine-1-phosphate receptor 1)
- PXDN (peroxidasin)
- HOXC11 (homeobox C11)
- CCND2 (cyclin D2)
- ADK (adenosine kinase)
- RAD54L2 (RAD54 like 2)
- XPO1 (exportin 1)
- SPOP (speckle type BTB/POZ protein)
- ELK4 (ETS transcription factor ELK4)
- SSBP1 (single stranded DNA binding protein 1)
- UTP23 (UTP23 small subunit processome component)
- RAD23B (RAD23 nucleotide excision repair protein B)
- SIN3A (SIN3 transcription regulator family member A)
- H4C3 (H4 clustered histone 3)
- POGZ (pogo transposable element derived with ZNF domain)
- FKBP1A (FKBP prolyl isomerase 1A)
- REEP4 (receptor accessory protein 4)
- NRAS (NRAS proto-oncogene, GTPase)
- TIFA (TRAF interacting protein with forkhead associated domain)
- POLH (DNA polymerase eta)
- SRSF11 (serine and arginine rich splicing factor 11)
- SHMT2 (serine hydroxymethyltransferase 2)
- ARAP1 (ArfGAP with RhoGAP domain, ankyrin repeat and PH domain 1)
- EIF4A2 (eukaryotic translation initiation factor 4A2)
- DOLPP1 (dolichyldiphosphatase 1)
- SCRN1 (secernin 1)
- MTCL1 (microtubule crosslinking factor 1)
- PANK1 (pantothenate kinase 1)
- ZNF473 (zinc finger protein 473)
- RABEPK (Rab9 effector protein with kelch motifs)
- NDST3 (N-deacetylase and N-sulfotransferase 3)
- CELF1 (CUGBP Elav-like family member 1)
- XRN2 (5'-3' exoribonuclease 2)
- ZNF736 (zinc finger protein 736)
- NUFIP2 (nuclear FMR1 interacting protein 2)
- PARP1 (poly(ADP-ribose) polymerase 1)
- MAT2A (methionine adenosyltransferase 2A)
- BCL7B (BAF chromatin remodeling complex subunit BCL7B)
- DYRK2 (dual specificity tyrosine phosphorylation regulated kinase 2)
- LATS2 (large tumor suppressor kinase 2)
- S100A11 (S100 calcium binding protein A11)
- CDC7 (cell division cycle 7)
- ANKRA2 (ankyrin repeat family A member 2)
- SRP54 (signal recognition particle 54)
